SURF4
Homo sapiens, miEAA, NPInter mature

microRNAs (79):
- hsa-miR-1185-5p
- hsa-miR-124-3p
- hsa-miR-1248
- hsa-miR-1294
- hsa-miR-1299
- hsa-miR-1321
- hsa-miR-1323
- hsa-miR-134-5p
- hsa-miR-142-3p
- hsa-miR-144-3p
- hsa-miR-146a-3p
- hsa-miR-148a-3p
- hsa-miR-149-3p
- hsa-miR-15b-5p
- hsa-miR-16-1-3p
- hsa-miR-181a-3p
- hsa-miR-1827
- hsa-miR-195-3p
- hsa-miR-199a-3p
- hsa-miR-199b-3p
- hsa-miR-205-3p
- hsa-miR-302b-3p
- hsa-miR-302d-3p
- hsa-miR-3118
- hsa-miR-3152-3p
- hsa-miR-3159
- hsa-miR-3185
- hsa-miR-3202
- hsa-miR-320a-3p
- hsa-miR-320b
- hsa-miR-320c
- hsa-miR-320d
- hsa-miR-320e
- hsa-miR-330-3p
- hsa-miR-335-3p
- hsa-miR-34a-3p
- hsa-miR-34b-3p
- hsa-miR-34c-3p
- hsa-miR-371a-3p
- hsa-miR-373-3p
- hsa-miR-424-5p
- hsa-miR-4271
- hsa-miR-4302
- hsa-miR-4311
- hsa-miR-4328
- hsa-miR-433-3p
- hsa-miR-4458
- hsa-miR-449a
- hsa-miR-449b-3p
- hsa-miR-449c-3p
- hsa-miR-4500
- hsa-miR-483-3p
- hsa-miR-497-3p
- hsa-miR-503-3p
- hsa-miR-506-3p
- hsa-miR-541-3p
- hsa-miR-542-3p
- hsa-miR-548a-3p
- hsa-miR-548e-3p
- hsa-miR-548f-3p
- hsa-miR-548o-3p
- hsa-miR-548x-3p
- hsa-miR-5590-3p
- hsa-miR-570-3p
- hsa-miR-593-3p
- hsa-miR-616-3p
- hsa-miR-655-3p
- hsa-miR-665
- hsa-miR-6835-3p
- hsa-miR-7-2-3p
- hsa-miR-744-3p
- hsa-miR-758-3p
- hsa-miR-873-5p
- hsa-miR-877-3p
- hsa-miR-93-3p
- hsa-miR-940
- hsa-miR-942-5p
- hsa-miR-943
- hsa-miR-98-5p
